Set: apnea
Species: Homo sapiens
Database: Harmonizome dataset GeneRIF Biological Term Annotations
Description: Lack of breathing with no movement of the respiratory muscles and no exchange of air in the lungs. This term refers to a disposition to have recurrent episodes of apnea rather than to a single event. (Human Phenotype Ontology, HP_0002104)
Set type: biological term
Association: gene-biological term associations from literature-supported statements describing functions of genes
Measurement: association by literature curation

Genes (78):
EDNRA, NPPA, S100A9, FFAR4, EDN1, CALCA, SLC18A3, NR3C1, PPARG, PTGS2, MAPK14, NOS3, ICAM1, LMNA, RETN, SELE, MMP9, ADAM29, ACE, HBA1, FMR1, CD40LG, PROC, MAPK3, AHSG,
IGF1, AGT, TAC1, VEGFA, TACR1, ADIPOQ, APLN, IL18, LEP, HCRT, SAA1, S100A8, MCL1, SLC2A4, GABBR1, IRS1, IL6, APOE, LPL, SREBF1, FABP4, FOXP3, SPP1, HTR2A, CHI3L1,
MIF, CRP, SREBF2, TNF, HTR2C, EPO, IL1B, SELP, RBP4, BAX, GPT, AHDC1, NPPB, HIF1A, EDNRB, FLRT2, DUSP1, KCNMB1, MAPK1, SELL, LEPR, CXCL8, SLC6A4, BCHE, NTRK1,
GHRL, LBP, CCL2
